11973655-Table3
Homo sapiens, Harmonizome dataset GeneSigDB Published Gene Signatures

Study: PMID:11973655
Link: http://genesigdb.org/genesigdb/signaturedetail.jsp?signatureId=11973655-Table3
Set type: PubMedID
Association: gene-PubMedID associations by PubMedID of publication reporting gene signature
Measurement: association by data aggregation

Genes (35):
TYROBP, CD74, HGFAC, FCGRT, CDKN1A, PDGFA, HBA1, LITAF, ZFP36L1, CKS2, IL1RN, NFKBIA, DHODH, ST6GAL1, ITGB4, AOX1, ACY1, TGFBI, EGFR, INSIG1, FCER1G, CDA, FCGR3B, MT3, CD302,
SOCS2, GADD45A, BHMT, DSP, STAT3, CDC27, AKAP12, MTHFD1, GRB2, GNG10
